RCL1 (Homo sapiens): relations recorded in curated interaction databases

RCL1 interacts with AATF (BioGRID) [PMID 31363146]; ADRM1 (HPRD) [PMID 16990800]; APBB1 (BioGRID) [PMID 33961781]; ARHGAP11A (IntAct/BioGRID) [PMID 32203420]; ARHGEF12 (BioGRID) [PMID 33961781]; BIRC3 (BioGRID) [PMID 30948266]; BMS1 (BioGRID) [PMID 33961781, 35271311]; BRCA1 (BioGRID) [PMID 25184681]; C1orf35 (BioGRID) [PMID 24981860]; CCNT1 (IntAct/BioGRID) [PMID 24981860]; CDK9 (BioGRID) [PMID 24981860, 26209609]; CFTR (IntAct) [PMID 36012204]; CHCHD1 (BioGRID) [PMID 32877691]; CIT (BioGRID) [PMID 31586073]; CPSF7 (BioGRID) [PMID 24981860]; CTTN (BioGRID) [PMID 24981860]; DCLRE1B (HPRD) [PMID 16990800]; DCPS (BioGRID) [PMID 29478914]; DDRGK1 (BioGRID) [PMID 32807901]; DDX42 (BioGRID) [PMID 24981860]; DDX56 (BioGRID) [PMID 24981860]; DHRS9 (HPRD) [PMID 16990800]; DNAJB6 (BioGRID) [PMID 33957083]; DNAJC8 (BioGRID) [PMID 33957083]; DNAJC9 (BioGRID) [PMID 33957083].
RCL1 interacts with DOT1L (BioGRID) [PMID 35850772]; EED (BioGRID) [PMID 24457600]; ELOC (HPRD) [PMID 16990800]; EMB (BioGRID) [PMID 33961781]; ESR1 (IntAct/BioGRID) [PMID 31527615]; ESR2 (BioGRID) [PMID 29509190]; FBL (IntAct/BioGRID) [PMID 29568061]; FKBP5 (BioGRID) [PMID 35271311]; GEMIN7 (IntAct/BioGRID) [PMID 26496610]; GOLGA2 (IntAct/BioGRID) [PMID 32296183]; GRB10 (IntAct/BioGRID) [PMID 31980649]; GRWD1 (BioGRID) [PMID 29991511]; H3C1 (BioGRID) [PMID 26527279, 36089195]; H3C10 (BioGRID) [PMID 26527279, 36089195]; H3C11 (BioGRID) [PMID 26527279, 36089195]; H3C12 (BioGRID) [PMID 26527279, 36089195]; H3C2 (BioGRID) [PMID 26527279, 36089195]; H3C3 (BioGRID) [PMID 26527279, 36089195]; H3C4 (BioGRID) [PMID 26527279, 36089195]; H3C6 (BioGRID) [PMID 26527279, 36089195]; H3C7 (BioGRID) [PMID 26527279, 36089195]; H3C8 (BioGRID) [PMID 26527279, 36089195]; HDGF (BioGRID) [PMID 21907836]; HDLBP (BioGRID) [PMID 36244648]; HECW2 (BioGRID) [PMID 24163370].
RCL1 interacts with HERC1 (BioGRID) [PMID 33961781]; HSPA1A (BioGRID) [PMID 32687490]; HSPA1B (BioGRID) [PMID 32687490]; HSPA7 (BioGRID) [PMID 32687490]; IFI16 (BioGRID) [PMID 25693804, 31665637]; JUN (IntAct) [PMID 25609649]; KLHL21 (BioGRID) [PMID 33961781]; L1TD1 (IntAct) [PMID 25702638]; LETM1 (BioGRID) [PMID 33961781]; LMNB1 (BioGRID) [PMID 35271311]; MALAT1 (BioGRID) [PMID 28973437]; MAX (BIND) [PMID 12808131]; MEN1 (BioGRID) [PMID 35850772]; MOV10 (BioGRID) [PMID 22658674]; MSH6 (HPRD) [PMID 16990800]; MYC (BIND/BioGRID) [PMID 12808131, 29467282, 36424410]; NAP1L1 (HPRD) [PMID 16990800]; NCL (BioGRID) [PMID 27049334]; NPM1 (BioGRID) [PMID 35271311]; NR2C2 (BioGRID) [PMID 30463901]; NSRP1 (BioGRID) [PMID 24981860]; NUFIP2 (BioGRID) [PMID 24981860]; NUSAP1 (BioGRID) [PMID 24981860]; NXF1 (BioGRID) [PMID 22658674]; PELO (HPRD) [PMID 16990800].
RCL1 interacts with PIN4 (BioGRID) [PMID 35271311]; PLEKHA4 (BioGRID) [PMID 31091453]; POP1 (BioGRID) [PMID 24981860]; PPIL4 (BioGRID) [PMID 24981860]; PPP1R10 (BioGRID) [PMID 24981860]; PSMA2 (HPRD) [PMID 16990800]; PSMA3 (HPRD) [PMID 16990800]; PSMA5 (HPRD) [PMID 16990800]; PSMA6 (HPRD) [PMID 16990800]; PSMA7 (HPRD) [PMID 16990800]; PSMB1 (HPRD) [PMID 16990800]; PSMB7 (HPRD) [PMID 16990800]; PSMC1 (HPRD) [PMID 16990800]; PSMC2 (HPRD) [PMID 16990800]; PSMC3 (HPRD) [PMID 16990800]; PSMC4 (HPRD) [PMID 16990800]; PSMC5 (HPRD) [PMID 16990800]; PSMC6 (HPRD) [PMID 16990800]; PSMD11 (HPRD) [PMID 16990800]; PSMD12 (HPRD) [PMID 16990800]; PSMD13 (HPRD) [PMID 16990800]; PSMD2 (HPRD) [PMID 16990800]; PSMD4 (HPRD) [PMID 16990800]; PSMD6 (HPRD) [PMID 16990800]; PSPC1 (BioGRID) [PMID 24981860].
RCL1 interacts with PTPN2 (BioGRID) [PMID 27432908]; RAD23A (HPRD) [PMID 16990800]; RAD23B (HPRD) [PMID 16990800]; RAF1 (BioGRID) [PMID 36244648]; RANBP9 (BioGRID) [PMID 35833506]; RARA (BioGRID) [PMID 35271311]; RB1 (IntAct) [PMID 34591642]; RC3H1 (BioGRID) [PMID 30209976]; RC3H2 (BioGRID) [PMID 30209976]; RECQL4 (BioGRID) [PMID 29229926]; RNF2 (BioGRID) [PMID 24457600]; RPS19 (BioGRID) [PMID 24981860]; RPS6 (IntAct/BioGRID) [PMID 29568061]; RPSA (BioGRID) [PMID 24981860]; RRP1B (IntAct) [PMID 20926688]; SART1 (BioGRID) [PMID 24981860]; SERF2 (HPRD) [PMID 16990800]; SERPINB9 (BioGRID) [PMID 33961781]; SH3GL3 (IntAct/BioGRID) [PMID 31980649]; SIRT7 (BioGRID) [PMID 22586326]; SMAD2 (HPRD) [PMID 15231748]; SMAD9 (HPRD) [PMID 15231748]; SNIP1 (BioGRID) [PMID 30404004, 35945219]; SSRP1 (BioGRID) [PMID 35271311]; STAU1 (BioGRID) [PMID 29395067].
RCL1 interacts with SUZ12 (BioGRID) [PMID 24457600]; TAF2 (BioGRID) [PMID 24981860]; TENT4B (BioGRID) [PMID 26496610]; TFG (IntAct/BioGRID) [PMID 26496610]; TIFAB (IntAct) [PMID 32101751]; TOP1 (BioGRID) [PMID 24981860]; TRAIP (HPRD) [PMID 11163772]; TRIM25 (BioGRID) [PMID 29117863]; TRIM28 (BioGRID) [PMID 32068487]; TRIM67 (BioGRID) [PMID 36215168]; TTL (BioGRID) [PMID 33961781]; UFL1 (BioGRID) [PMID 32807901]; ULK3 (BioGRID) [PMID 35271311]; USF1 (IntAct/BioGRID) [PMID 26496610]; XPO1 (BioGRID) [PMID 26673895]; YY1 (BioGRID) [PMID 24981860]; ZC3H18 (BioGRID) [PMID 29298432]; ZRANB1 (BioGRID) [PMID 35944360].